P8.aa
Caenorhabditis elegans, WormBase anatomy annotations

post-embryonic cell of pedigree P8.aa

Identifier: WBbt:0007267
Parent terms: is a post-embryonic cell

Genes expressed here (2):
- pag-3 (Zinc finger protein GFI1 homolog pag-3): WBPaper00005229
- mab-5 (Homeobox protein mab-5): WBPaper00001798
